# pronephric nephron tubule development

Organism: Mus musculus
Source: Gene Ontology annotations
Aspect: biological process
Evidence codes: IEA electronic annotation; ISO sequence orthology

The process whose specific outcome is the progression of a pronephric nephron tubule over time, from its formation to the mature structure. The pronephric nephron tubule is an epithelial tube that is part of the pronephric nephron and connects the filtration unit (glomerulus or glomus) of the pronephros to the pronephric duct.

Genes annotated directly (1):
- Hnf1b (HNF1 homeobox B): involved in, IEA; ISO

Identifier: GO:0039020
Parent terms: is a nephron tubule development; part of pronephric nephron development
